Organism: Homo sapiens
Source: DisGeNET, all sources
Class: Congenital Abnormality

Score 0.3 or more (28):
NAT2, BHMT, CSF2, CYP1A2, FOLR1, FOLR2, GLI3, IFNG, INS, MTHFD1, MTHFR, NPY1R, PAX3, PRSS8, PYY, RRM1, CCL2, SKI, TBXT, ZIC2, SPINT2, CECR2, GHRL, VANGL2, GRHL3,
FUZ, VANGL1, ZIC5

Disease: Spinal Cord Myelodysplasia
UMLS: C0344479
